Organism: Macaca mulatta
Source: Gene Ontology annotations
Aspect: molecular function
Evidence codes: IBA biological aspect of ancestor; IEA electronic annotation

Genes annotated directly (4):
- PDGFA: enables, IBA; IEA
- PDGFB: enables, IBA; IEA
- PDGFC: enables, IBA
- PDGFD: enables, IBA

Genes annotated directly: enables, IEA (6):
- PTPRJ (protein tyrosine phosphatase receptor type J)
- PDGFRA
- VEGFA
- ERN1 (endoplasmic reticulum to nucleus signaling 1)
- PDGFRB
- IL1R1 (interleukin 1 receptor type 1)

GO term: platelet-derived growth factor receptor binding
Binding to a platelet-derived growth factor receptor.
Identifier: GO:0005161
Synonyms: PDGF receptor binding; PDGFR binding
Parent terms: is a growth factor receptor binding
